Organism: Mus musculus
Source: MSigDB 2026.2.Mm, Mammalian Phenotype Ontology

Members (1167):
Tm6sf2, Saa3, Dhrs7b, Stx16, Shmt1, Irf6, Amacr, Agt, Gc, Ankhd1, Col10a1, Wars1, Tnks, Map3k7, Fbf1, Postn, P2ry14, Msi2, Anapc1, Idua, Tbc1d20, Camsap3, Cdh11, Hpse2, Aasdh,
Usp54, Uchl1, Pttg1ip, Atp6v1b1, Zc3h12a, Zscan10, Otop1, Eps8l2, Wdr27, Prkcz, Rab33b, Ntaq1, Cdkn3, Ap3b1, Pafah2, Golph3, Stoml2, Wsb2, Srxn1, Spop, 2010003K11Rik, Slc30a8, Tulp3, Emcn, Unc93b1,
Fam163a, Mrps34, Suco, Eif4g2, Prss12, Bmal1, Trex1, Dse, Colgalt2, Ctr9, Stk35, Gclm, Kcnab3, Arhgap30, Tmem218, Cast, mt-Tl1, Ctsk, Sgta, Ube3c, Mysm1, Cd300ld2, Cfi, Pla2g7, Gpr84,
Arhgef10, Alkbh8, Pzp, Ighmbp2, Lyset, Ncam2, Glmp, Fbxl3, Prrt2, Cnga3, Fbxo33, Spink12, Amt, Cxcl17, Impg2, Rp9, Inmt, Nr3c2, Cyp11b2, Atp6v1b2, Pepd, Nr1h3, Bbs2, Mstn, Arrb2,
Sec14l1, Hipk3, Clcnkb, Ints9, Sgip1, Chd7, Tmtc2, Gpr87, Ppp2r5c, Snca, Gbx1, Tnfaip1, Acbd3, Pitpnc1, Klc3, Ccpg1, Tgfb1, Slc4a4, Bmp3, Slc39a5, Bltp3b, Slc47a2, Glra2, Ralgps1, Tmem129,
Nrxn1, Tppp, Elovl5, Itsn1, Ptp4a1, Fnbp1, Bnc1, Glyctk, Slc6a15, Nfkb1, Kcnma1, Ric1, Acbd5, Vax1, Yod1, Hgsnat, Hoxc13, Rnf145, Tmem163, Capn12, Adipor1, Zfp961, Topors, Cep43, Rab4b,
Lrp1, Arhgap29, Ncapd3, Dysf, Cpa1, Spred1, Exph5, Polr1d, Sel1l3, Gse1, Hint2, Ncf4, Arhgef2, Elovl6, Dnm1l, Fars2, Chmp4c, Dynll1, Il4i1, Gpat3, Zbtb20, Cdin1, Leprotl1, Wdr47, Atg4b,
Hook3, Chd2, Ampd2, Cisd2, Rrp8, Gm5127, Itgb6, Retreg3, Smarcal1, Agpat1, Hnf1a, Cdan1, Sox18, Gba1, Cdc42ep3, Ocstamp, Kcnj6, Kptn, Hoxa2, Glrb, Cant1, Asf1a, Ociad2, Cacna2d1, Hcar1,
Terb1, Comt, Otog, Ahcyl1, 4933430I17Rik, Tmem41b, Dbil5, Rabgap1, Noc4l, Cul9, Ldlrad4, Tcf20, Pak2, Cnot6l, Dlec1, Stimate, C5ar2, Aifm3, Lepr, Gatm, Fgf23, Asnsd1, Pacsin1, Faf1, Gde1,
Krit1, Slc10a1, Abcb4, Sfr1, Baz2a, Gnptg, Cyb561, Zc3h12d, Slc25a4, Lama4, Smarca2, Sart1, Timmdc1, Phex, Slc44a3, Rab27a, Naa10, Plekhm2, Trafd1, Chst8, Man2a1, Vsig4, Brip1, Faim, Clcn7,
Vps13c, Iigp1c, Bnip2, Bmp6, Zmat5, Slc25a18, Mynn, Adcy6, Kctd1, Tbx3, Cibar1, Dicer1, Ccdc117, Aass, Dguok, Il6ra, Depdc5, Cdca5, Fah, Xk, Ifnar1, Pdia4, Abcg8, Slc5a10, Cidea,
Pdzd8, Xrcc5, Drc7, Ncoa1, Cystm1, Rdx, Gprc5c, Ptgis, Gpbar1, Vrk1, Plag1, Pi4k2a, Elp6, Zzef1, C3, Aoc1, Kbtbd2, Aqp1, Myh11, Kmt2b, Me1, Mtmr3, Bdkrb1, Prkd3, Katnal2,
Pparg, Sp7, Gnb4, Abcg5, Slc39a14, Hpn, Hivep1, Agtr1a, Slco3a1, Lyn, Tmprss2, Cyp27a1, H1f8, Timm8a1, Pgrmc1, Dennd6b, Slc29a3, Slc24a4, Mei4, Ppp1r15a, Cdkn2aip, Vti1a, Trpm7, Sik3, Klf7,
Cyp7a1, Mybbp1a, Barx1, Sqstm1, Gnao1, Fhip2a, Satb2, Atp6v1h, Mta2, Cog6, Zfp664, Usp47, Aak1, Erlin1, Asgr1, Dmd, Mfng, Gnmt, Dhrs2, Fam199x, Gm45799, Nr1i2, Prl7b1, Lss, Usp12,
Tmem248, Tgds, Lyz3, Il18bp, Rbm39, Kpna1, B4galt5, Odaph, Lrrc41, Rspo1, Abcb11, Mst1r, Apom, Agl, Riok2, Thra, Nog, Kremen1, Fech, Egfem1, Esrra, Ankrd28, Lmna, Golt1a, Map7,
Cyp1a1, Mpv17, Setd6, Atp11c, Tysnd1, Bhmt, Adora2a, Slc51b, Klk13, Gtf2ird1, Ttc28, Slitrk1, Hpca, Gja5, Pax5, Syncrip, Rnf208, Fcgbp, St6galnac2, Mkrn2, Cib3, Ap4m1, Tmem240, Kif12, Nsun5,
Utp4, Immt, Mcidas, Bach2, Hsf4, Jmjd7, Syt17, Aqp12, Epb41, Il2ra, Spice1, Oma1, Hexb, Pde3b, Dnm2, Arr3, Alms1, Slc8a3, Paox, Ctsd, Acox1, Tent5a, Rab3gap1, G2e3, Adcy1,
Large1, Slc34a1, Rwdd1, Marchf6, Cldn3, Hdac4, Kcne1, S100a14, Cyb5b, Sec31a, Abca6, Zfp60, Pmp22, Zdhhc13, Wac, Abca16, Rab5c, Lyplal1, Usp20, Cnih2, Aldh1a3, Cldn13, Gpr22, C1qtnf3, Epb41l1,
Morc3, Adora2b, Sgcd, Bco1, Klhl3, Mphosph9, Smim8, Slc26a1, Slco1b2, Nefh, Eps15l1, Hddc3, Ajap1, Il9, Sema4d, Cnn1, Gpr146, Phip, Mpig6b, Sirt3, Otc, Zfp266, Akap8l, Pcdh9, Birc6,
Pcdhgc3, Cxcl5, Dipk1a, Liat1, Ano5, Cmtm7, Timm50, Sh3pxd2a, Rbpjl, Cdkl4, Dcun1d3, Phf8, Enc1, Prkaa2, Cyp27b1, Mir122, Arrdc5, Mbip, Pon3, Baat, Asah1, Fhip2b, Tuba1c, Spin1, Ska2,
Dhtkd1, Gbp7, Ubxn10, Sbsn, Barx2, Ncaph2, Foxd2, Rbpms, Bbs7, Chkb, Cpsf4l, Pcsk9, Mpg, Ppp1r9b, Aqp3, Bcr, Sdsl, Vgf, Wnk4, Art1, Sptbn2, Ypel3, 1500009L16Rik, Pygm, Il22,
Bbs4, Usp53, Npr3, Taok2, Ccl25, Elk4, Tmem237, Setd4, Bscl2, Ier3ip1, Zfp469, Chd9, Ms4a12, 2700097O09Rik, Taf9b, Cyb5d1, Bnip5, Pramel31, 4933428G20Rik, Adgrg5, Trip13, Foxj3, Tomm6, Zgrf1, Scfd2,
Tex2, Tbc1d22a, Ncoa5, Lrba, Sh3gl2, Enkur, Aff3, Padi2, Agap1, Jag1, Ugcg, Cabin1, Pou2af3, Trappc10, Dnai3, Ldlr, Septin6, Yae1d1, Pygl, Ccdc18, Scg5, Eln, Ppox, Epc1, Ap4e1,
Mprip, Trmo, Tpd52l1, Zfp644, Hdgfl2, Khdrbs3, Dach1, Slbp, Pgbd5, Clcn1, Sh3bp2, Cabcoco1, Bzw2, Fads1, Mug1, Mettl23, Dclk1, Chfr, Romo1, Cenpe, Tmem203, Cyp2b10, Lsm8, Sod2, Rab39b,
Cecr2, Masp1, Scamp5, Col4a1, Mllt3, Gstm5, Spryd3, Fam20c, Gja8, Gramd1c, Cebpa, Atp8b1, Auh, Clca2, Tmem131, Fgf14, Chic2, Atxn3, Cdca8, Acsm3, Tesk1, Cd38, Trmt2a, Mrap2, Fstl3,
Abcc2, Tnfrsf11b, Cd300ld, Asxl1, Cpd, Lyz2, Atf4, Cwc22, Zfp280d, Slc25a10, Klf14, D7Ertd443e, Atp7b, Ifi27l2a, Mxra7, Dbn1, Pla2g5, Igfbp6, Cckar, Mfsd8, Hadha, Zhx3, Edc3, Slc1a1, Ing2,
Ifng, Cacybp, Fbn2, Creb3l1, Fam120a, Armc2, Antkmt, Gria2, Tmem11, Gm26330, Ddit3, Slc46a1, Npy5r, Ascl5, Ank1, Heph, Elk3, C9orf72, Dgkk, Dtx4, Mtf1, Rnf10, Iqgap2, Ghrhr, Cbx6,
Prom2, Abi3bp, Sgms1, Ap2a2, Ctdspl, Clec4g, Phkb, Btrc, Gria1, Rcn1, Atp5mk, Rac1, Kcng4, Ccnd2, Entpd6, Pacs1, Umod, Zfp341, Tiparp, Dap3, Pgap4, Ces2a, Lmtk2, Cd33, Tmem108,
Mylip, Abi2, 6430548M08Rik, Herc1, Itgal, Itga7, Hacl1, Sfswap, Dpp9, Cyp17a1, Lpar6, Hmox1, Prdx1, Sox17, Cth, Rab23, Aspa, Kif3c, Jarid2, Mmaa, Tafa4, Irgm1, Vcf1, Esyt3, Alb,
Srp9, Ythdf3, Folr1, Zfp513, Rfxank, Kcnn4, Nucb2, Ccdc40, Gbe1, Sez6l, B4galnt2, Larp6, Rnf168, Sp5, Arhgef18, Krt87, Anxa1, Sync, Chst2, Taf6, Mindy1, Plekhm1, Gpld1, Stxbp5l, Hdac10,
Ubn1, Inhbb, Vgll4, Stx11, Slc3a1, Prkab1, Rnf157, Mgrn1, Tmem121b, Ewsr1, Myo6, Mxd4, Glrx3, Cadps2, Mocos, Rit1, Cirbil, Ydjc, Irf3, Grtp1, Hdac7, Ubqln4, Cdc42, Syn3, Abcd3,
Bbs5, Slc50a1, Nrn1l, Gosr2, Asb7, Kmt2d, Hyal2, Pilra, Tex261, Cox15, Il27ra, Rragc, Arhgef4, Hs3st3a1, Ndufs1, Aff2, Dtx3l, Ltbp3, Lyar, Cpe, Krt17, Tmod1, Dennd5b, Zc3h11a, Bloc1s2,
Ffar4, Gm1043, Lgals3, Gas6, Rbms1, Gja6, Tspan18, Stt3b, Bcorl1, Il23r, Ctdsp1, Miga1, Vav2, Abca17, Shroom2, Rab3gap2, Ankib1, Prf1, Elavl1, Slc5a5, Prdm4, Slc1a3, Tanc1, Fndc9, Denr,
Cyp4b1, Apoc4, Col4a5, Pitpna, Afap1l2, Ncald, Aifm1, Zbtb43, Selenov, Bpifb1, Wdr37, Adar, Snd1, Trp53bp2, Pcsk2, Slc5a11, Baz2b, Pcdhgb2, Ide, Gins2, Vav3, Vamp8, Lum, Xdh, Hsp90aa1,
Trub1, Hsd17b1, Sgcg, Ctsa, Awat2, Trim16, Atp13a3, Fam3a, Arvcf, Hnrnpd, Mettl24, Clcnka, Dym, Pdcd6ip, Slc40a1, Hbs1l, Endov, Trpm2, Ccl28, Nacc2, Snx15, Dlx3, Ghr, Alk, Prkacb,
Tmem106b, Lats1, Plaat3, Cyp19a1, Tmem127, Mc4r, Lrp6, Gsta4, Gpr63, Nt5e, Dnajb11, Slc20a2, Tram2, Gemin4, Klrc1, Sik1, Bpnt1, Mlh1, Pls3, Top2a, Ptpn23, Stx6, Tmprss15, Pus10, Antxr2,
Orai1, Aktip, Chrnb2, Daam2, Dnajb14, Piezo1, Epg5, Arfgef3, Ncf1, Tanc2, Slc16a2, Mta3, Zfp281, Susd6, Chaf1b, Dcaf15, Abcc12, Nherf2, Cd1d1, Pla2g2e, Slx1b, Kiss1r, Sirpb1a, Nlk, Gimap6,
Nfe2l2, Nxn, Tnfsf10, Sorbs2, Galk2, Med12l, Chn1, Ift88, Alkbh6, Ccnt1, Arv1, Wee1, Apmap, Crp, Lsm1, Stk3, Orm2, Aopep, Aptx, Col1a2, Ap3s1, Clpp, Fcrl2, Lrrc8d, Il20ra,
Rxfp2, Tlk1, Gprasp2, Eif4g1, Trpm1, Acot12, Csnk2a2, Rora, Gad2, Ces1d, Gfm1, Loxl4, Coro1c, Ube2j1, Marco, Nop10, E2f6, Pfn1, Trpc1, Nav2, Slc28a3, Rhbdd3, Mast3, Irak2, Nr1h4,
Ube2o, Rrad, Lrrc56, Bysl, Ipp, Elmod1, Tent4a, Per2, Jmjd4, Mcts1, Nck1, Cyp2c23, Wdr45, Kif13b, Snapin, Pitx3, Fhl1, Rhbdl1, Capn3, 1700034E13Rik, Wfdc2, Hmgcs1, Ptprm, Rap1gap, Dgat2l6,
Rec8, Gatad2b, Rwdd2a, Tbc1d16, Erlin2, Tspoap1, Ccr2, Pxk, Cplx4, Macir, Ank, Nmt2, Nhlh2, Tenm1, Arb2a, Nr0b2, Lclat1, Naga, Mmd, Fkrp, Jak1, Lama1, Sox8, Itch, Ppargc1a,
Pip4k2c, Phyh, Asxl2, Arrdc1, Sgsh, Ly86, Tigd3, Pkig, Lrrk1, Tslp, Arhgef6, Tcf7, Ace, Lif, Rps2, Bcs1l, Fgf22, Septin14, Hpcal1, Mfsd1, Ostm1, Zfp383, Dhx9, Rab3ip, Pkp4,
Pramel1, Mtss1, Ppp2r3a, Gsk3a, Clcn2, Papola, Arpc5l, Uaca, Slc12a1, Ajuba, Usp30, Mmp13, Psap, Ppia, Plekhf2, Sbspon, Cyp2c70, Mir149, Cst6, Ffar2, Zmpste24, Firrm, Uckl1, Pfkm, Dner,
Zfp423, Atp8b2, C1qc, Adprs, Tyro3, Nos3, Tnfrsf1a, Tnip1, Cntn5, Babam1, Enpp1, Eea1, Pip5k1c, Atg9b, Csf3, Atp10a, Luc7l3, Cox14, Retnlg, Gck, Sox4, Mrpl3, Yif1a, Dmp1, Spmip9,
Insyn2b, Thbs1, Rogdi, Phc3, Zmym4, Cdc37, Rnf148, Nfic, Sec63, Zmym2, Plekhh1, Entpd5, Kbtbd8, Sidt2, Prkd2, Rnasek, Dusp11, Pstpip2, Cav3, Pip, Il20rb, Lcp1, Ell2, Satb1, Akap9,
Rsad2, Rbmx, F3, Ceacam3, Pax4, Stim1, Prox1, Glt8d2, H1f10, Nsd3, Trappc8, Mipol1, Nr0b1, Obp2b, Clock, Scn4a, Fuom, Kcnb2, Apbb2, Urm1, Vdr, Als2cl, Ccdc50, Neto2, Nkx2-6,
Col9a2, Degs1, Csnk1g2, Lrig3, Dnase1l2, Sgca, Tox, Eci3, Slc9a9, Tyk2, Hdac11, Dnajc17, Galnt18, Golga3, Patj, Pik3c2a, Hcfc2

Gene list: MP_INCREASED_ENZYME_COENZYME_LEVEL
elevated level of any enzyme or their cofactors, that act as catalysts to induce chemical changes in other substances
Exact source: MP:0014448
